# gamma-aminobutyric acid transmembrane transporter activity

Organism: Sus scrofa
Source: Gene Ontology annotations
Aspect: molecular function
Evidence codes: IEA electronic annotation

Enables the transfer of gamma-aminobutyric acid from one side of a membrane to the other. Gamma-aminobutyric acid is 4-aminobutyrate (GABA).

Genes annotated directly (1):
- SLC6A6 (solute carrier family 6 member 6): enables, IEA

Further genes annotated to more specific terms (6):
SLC32A1, SLC6A1, SLC6A11, SLC6A12, SLC6A13, SLC6A8

Identifier: GO:0015185
Synonyms: 4-aminobutanoate transporter activity; 4-aminobutyrate transporter activity; GABA transporter activity
Parent terms: is a amino acid transmembrane transporter activity; is a carboxylic acid transmembrane transporter activity
Child terms with annotated genes: gamma-aminobutyric acid:sodium:chloride symporter activity (6); gamma-aminobutyric acid:proton antiporter activity (1)
